# Rho/Rac/Cdc42 mediated signaling pathway

Organism: Homo sapiens
Source: Rat Genome Database Pathway Ontology annotations
Evidence codes: IMP mutant phenotype; ISO sequence orthology; TAS traceable author statement

Members of the Ras related Rho family of proteins control diverse processes such as actin cytoskeletal rearrangements, morphogenesis of dendritic spines, gene expression. Of note is the fact that cytoskeletal rearrangements, primarily actin remodeling have a role to play in vesicular trafficking, a process regulated by Rab proteins.

Genes annotated directly (24):
- ADRB1 (adrenoceptor beta 1): ISO PMID:18306009
- BAIAP2 (BAR/IMD domain containing adaptor protein 2): TAS PMID:24613967
- CBL (Cbl proto-oncogene): TAS PMID:24613967
- CDC42 (cell division cycle 42): ISO PMID:9487126
- CRK (CRK proto-oncogene, adaptor protein): TAS PMID:24613967
- CYFIP1 (cytoplasmic FMR1 interacting protein 1): TAS PMID:24613967
- DLC1 (DLC1 Rho GTPase activating protein): ISO PMID:7835339
- EDNRA (endothelin receptor type A): ISO PMID:16543720
- FLNA (filamin A): IMP PMID:12239094
- IQGAP1 (IQ motif containing GTPase activating protein 1): TAS PMID:24613967
- JUN (Jun proto-oncogene, AP-1 transcription factor subunit): ISO PMID:9487126
- MAP2K4 (mitogen-activated protein kinase kinase 4): ISO PMID:9487126
- MAPK8 (mitogen-activated protein kinase 8): ISO PMID:9487126
- PAK1 (p21 (RAC1) activated kinase 1): TAS PMID:24613967
- PLEKHG4 (pleckstrin homology and RhoGEF domain containing G4): TAS PMID:24613967
- PPP5C (protein phosphatase 5 catalytic subunit): ISO PMID:16549782
- PREX1 (phosphatidylinositol-3,4,5-trisphosphate dependent Rac exchange factor 1): TAS PMID:24613967
- PTK2B (protein tyrosine kinase 2 beta): ISO PMID:15158121
- RAC1 (Rac family small GTPase 1): TAS PMID:24613967
- RAPGEF1 (Rap guanine nucleotide exchange factor 1): TAS PMID:24613967
- RHOA (ras homolog family member A): IMP PMID:12239094
- RHOQ (ras homolog family member Q): TAS PMID:24613967
- SORBS1 (sorbin and SH3 domain containing 1): TAS PMID:24613967
- TIAM1 (TIAM Rac1 associated GEF 1): TAS PMID:24613967

Identifier: PW:0000105
Parent terms: is a Ras superfamily mediated signaling pathway
